Transcription factor: TCF7 (transcription factor 7)
Species: Homo sapiens
Database: ChEA3 tissue library, retina
Content: genes co-expressed with the factor in samples of this tissue

Co-expressed genes (300):
TMEM140 RIPK2 DGKZ SMARCAL1 RASSF3 TRIM11 TEAD4 OR7E38P DHX37 NFKBIE ATIC RPF2 WASHC5 FBXW8 ZNF408 RP11-438J1.1 FAM86C1P ZNF593 TIRAP PARS2 GNPNAT1 EHD1 VRK2 CYREN ORMDL2
MAPKAPK3 NECAP2 PDSS2 VAMP3 MARK2 GLI4 VARS1 RELA PIK3CD MRPS27 BAK1 SLC35D2 SHKBP1 VPS37B HMGXB3 ULBP3 SETD9 HNF4G ACO1 AC004893.10 CDK4 GNB2 PHETA1 IPO4 NOC4L
FXN SMPD4 MRPS15 ENTREP3 COA4 PUS10 APEH METTL1 GCC1 PCNX3 MVK PPRC1 ELOVL1 ANKS6 RNPEPL1 MAP3K11 ANKRD52 OGFOD2 KRT8P12 PPP1CA PPM1M SPR EIF4G1 CFAP157 RAI14
RPP40 MAD2L2 MCTP1 RNF123 CIZ1 DNAAF5 HSF1 NUTM2B VANGL1 SNX7 SH3KBP1 EIF3I CAPN1 RRP12 RP11-793H13.10 ASL DGAT2 MED18 RP11-717K11.2 MOV10 SLC50A1 NDOR1 AP5Z1 COQ2 SIPA1
MCU KCNJ5-AS1 DAP NELFE TMED5 MTARC2 GMPPB SZRD1 PHGDH BYSL NUTM2G ENTR1 MEN1 SPTLC1 NUTM2A IRF5 RPS2P5 GNA12 JHY MRPL37 ANO7 STT3A SKIC2 CPNE2 KICS2
DDX31 LRRC42 MCCC2 ARHGEF10 ATPSCKMT PRKD2 INTS1 RITA1 GFUS QRFP CC2D1B LRRC8E ABRACL MTHFD1 CERS2 MCUB NSMAF SLC30A7 SLC52A2 TMUB1 SIRAL1 KTI12 RAET1K GPAT3 GALE
PTPN14 BCL10 SLC8B1 SLC7A1 UBXN8 PRRC2A AP5B1 RER1 RP3-461F17.3 BCL9L ANXA11 AIFM2 MOSPD3 CDCA7L SLC35C1 HECTD3 ELF4 ECHDC1 DTX2P1 FAM53C MAP2K3 DTX2 CHMP4C CTNNA1 DPAGT1
ZC3H3 CLIC1 MLEC STIMATE WDR46 GMPPA TXNDC9 LARS2 RNPEP SLC31A2 PAQR7 PKN3 C1orf159 ABHD11 ZC3HC1 ATG7 SEC16A CMTM8 CHRAC1 SF3B4 HPS1 RP11-33O4.2 TRIM17 PDSS1 ZDHHC3
FBXL6 PPIF HMGA1 MAEA INTS5 DENR SNX9 CSNK1G3 MGST1 CACUL1 RAC1 MOB3C PDCD10 ELOVL5 WASF2 ESYT1 PARP12 ASB6 CFAP300 PI4K2B TMEM185B SLC25A43 RP11-631M6.2 RAD9A FPGS
CNOT11 YWHABP2 ZFP41 RAB32 TRIM21 NFKB2 RPE SMURF1 ACAA1 DUSP7 GTF2E2 PRORP SNAPC4 TICAM1 NRG2 NOL6 RP11-288H12.3 RPS6KB2 YARS2 RAP2B TMX2P1 CMTM7 SLC45A3 NUDT13 INTS15
POLR1A ZNF496 RPS2 POLR1B THG1L NIP7 TMEM39A FUCA2 XKR8 CHST11 FREY1 PSMB8 RPP25L CHCHD3 UBE2J2 STARD4 CRAT SLC36A1 SESN2 CCDC71 DPH2 FASN SLC35F5 TSTD3P AC121251.1
LURAP1 RPSAP52 HGH1 BEND3P3 GBX2 COMMD5 TTC7A PDCD2 RACK1 NOP14 SND1 BRI3 SOAT1 SUCLG2 AC007279.2 CORO1B GCN1 ATG2A SH2B3 CAD EFHD2 ST6GALNAC4 AF111168.1 ARAP1 MRPL49
